Transcription factor: SGSM2 (small G protein signaling modulator 2)
Species: Homo sapiens
Database: ChEA3, GTEx co-expression library
Content: the 300 genes whose expression follows the factor's most closely across GTEx samples

Co-expressed genes (300):
TMEM179, TSPOAP1, MAP6, ZFR2, PTPRN2, SYT5, ZNF667, BEX2, CELF3, BAIAP2-DT, P4HTM, SYNGAP1, MORN4, SSBP4, RHBDD2, TNK2, ATAT1, PSD, MIAT, BRD3OS, CRMP1, RIMBP2, TTC3, BEX1, ZSCAN1,
TCEAL2, NYAP1, PCSK1N, CDK5R2, USP11, PTPRN, LMTK3, AGAP3, RIMS4, SLC22A17, NRSN1, KCNH3, PHF21B, JPH4, DSCAM, CPT1C, CSRNP3, CHD5, SYT17, BEX5, GNG4, SCG5, STMN3, NRSN2, ADGRB1,
NALF1, NAT14, SNPH, DLG4, ATCAY, ARF3, WDR17, BRSK1, TMEM130, DLGAP2, BEX4, HSD11B1L, ZNF667-AS1, GABRB3, JPH3, RUNDC3A, PALM, TTBK1, ADGRB2, DENND6B, TNPO2, ARHGEF4, RHPN1, MAP3K10, ATP13A2,
ASTN1, SHISA7, KIF1A, SEPTIN5, PPP1R26, FBXO41, KSR2, NCS1, SHANK2, FBLL1, LRRC4B, FOXG1, CSTPP1, IDS, PRR36, NLRP1, EHMT2, LINC01250, UNC13A, TUB, PRRT3, DLL3, SLC25A14, PLPPR4, NECAB2,
AMPD2, DEAF1, ARHGAP33, DGKZ, CDIP1, VAMP2, PTN, NOL4, DLGAP3, MAPK10, PLPPR3, CASKIN1, BEX3, SCN3B, ABI2, LINC00665, ELFN2, SMIM45, CCDC106, KNDC1, SNTG1, LINC02282, GNAO1, GABBR1, FBXL16,
ZSCAN18, CALY, PAK3, DPF1, BSCL2, FAM171A2, DCLK2, TAGLN3, KCNK4, SORCS3, NSMF, LINC00269, CHST1, GPR61, BRINP2, REEP2, PIANP, SCG3, PLD3, ADGRB3, FBXO2, TCEAL5, STX1A, FAM171B, ARNT2,
PDZD4, GDAP1L1, TCEAL6, PACSIN1, PODXL2, NAT16, UNC5D, DLG2, CPE, CHRM1, SLIT1, CTNNA2, LRRTM3, CELF5, RASL10A, GDI1, MAPRE3, EFNB3, ABR, ZMIZ2, WNT10B, LINC01122, TERF2IP, LYRM9, SEZ6L2,
NOVA2, UCHL1, C2orf80, CTXN1, JAKMIP1, CHRNB2, SNX32, BTBD2, IFT27, GRIA2, NPM2, PPP2R2B, MCF2L2, KIAA0319, MANEAL, DCX, HAR1B, BAIAP3, UNC79, SYT7, NEBL-AS1, PLPPR5, CELF4, FAM131A, PNMA8A,
ANKRD34C-AS1, ABHD8, NRG3, CA11, KCNIP1, MAP2, STUM, CTNND2, AGBL4, CACNG3, ATP6V0E2-AS1, CHD3, RNF208, TMEM196, NIM1K, PNMA3, ARL3, ABAT, NNAT, NCAN, MYT1L, CSPG5, SCAMP5, ASIC4, CAMK1G,
SLC6A17, PPP1R37, CFAP20DC-AS1, GDAP1, FBXL15, ZNF540, ZBTB8B, MGAT5B, TRO, SERP2, ASPNAT, CRACDL, SH3GLB2, KCNQ3, DTX3, RUFY3, CPNE6, CYP46A1, TMEM9, SARAF, MED29, SLC25A23, MCMBP, SPRYD3, PRKAR1B,
SOX1-OT, PPP2R2C, RIC3, MLF2, C1QTNF4, SH2D5, DACH2, TMEM59L, MAGEF1, CEP15, CAMK2N1, PNMA8B, CELF6, CBARP, CAMKV, CCDC24, SVOP, L3MBTL1, FXYD7, EVL, BTBD9, SLC1A2, ACTR3B, GPRASP2, PTPRA,
KCNQ2, ITM2C, SHANK1, DRD2, RNFT2, STK32C, ST8SIA3, CBX6, GABRA2, LRP3, CDK20, APBA1, RIIAD1, LINC01586, GRIN2B, STAG1, C2CD2L, PPFIA3, LINC01574, LRRC4C, B4GALNT4, ERC2, PLPPR2, LY6H, ENTREP2
